# 7-methylguanosine mRNA capping

Organism: Arabidopsis thaliana
Source: Gene Ontology annotations
Aspect: biological process
Evidence codes: IBA biological aspect of ancestor; IEA electronic annotation

The sequence of enzymatic reactions by which the mRNA 5' cap structure, an inverted 7-methylguanosine linked via a 5'-5' triphosphate bridge (m7G(5')ppp(5')X) to the first transcribed residue, is added to a nascent transcript. Additional methylation can occur on the ribose sugars of the first and second nucleotides adjacent to the m7G nRNA cap. These methylations are often referred to as N6,2'-O-dimethyladenosine (m6,2A) and N6,2'-O-dimethylguanosine (m6,2G), respectively.

Genes annotated directly (5):
- AT3G09100 (mRNA capping enzyme family protein): involved in, IEA; IBA
- AT3G20650 (mRNA capping enzyme family protein): involved in, IEA; IBA
- AT3G52210 (S-adenosyl-L-methionine-dependent methyltransferases superfamily protein): involved in, IBA
- AT5G01290 (mRNA capping enzyme family protein): involved in, IEA
- AT5G28210 (mRNA capping enzyme family protein): involved in, IEA; IBA

Identifier: GO:0006370
Synonyms: 5' mRNA capping; 5'-end mRNA processing; mRNA capping
Parent terms: is a mRNA processing; is a 7-methylguanosine RNA capping
